GO term: hyaluronan biosynthetic process
Species: Pseudomonas aeruginosa PAO1
Database: Gene Ontology annotations
Description: The chemical reactions and pathways resulting in the formation of hyaluronan, the naturally occurring anionic form of hyaluronic acid. Hyaluronan is a type of non-sulfated glycosaminoglycan composed of the repeating disaccharide unit beta(1,4)-D-glucuronic acid-beta(1,3)-N-acetyl-D-glucosamine.
Identifier: GO:0030213
Synonyms: hyaluronan anabolism; hyaluronan biosynthesis; hyaluronan formation; hyaluronan synthesis
Parent terms: is a glycosaminoglycan biosynthetic process; is a hyaluronan metabolic process
Aspect: biological process
Evidence codes: IBA biological aspect of ancestor

Genes annotated directly (1):
- alg8 (glycosyltransferase alg8): involved in, IBA
